Organism: Caenorhabditis elegans
Source: WormEnrichr library Coexpression Predicted GO Biological Process 2018
Set type: genes predicted for the term from their co-expression with genes already linked to it

Genes (200):
aat-3, acn-1, acy-3, afd-1, ajm-1, alg-1, apa-2, arl-3, asd-2, atf-2, atg-2, atgp-1, B0198.3, B0205.4, bbs-2, bicd-1, blmp-1, bro-1, bus-17, bus-18, C05C8.7, C14B9.2, cam-1, cbp-1, cdh-3,
cdh-4, ceh-22, ces-1, chd-3, che-2, che-3, clec-78, col-121, col-76, col-99, cpt-4, crb-1, cst-2, daf-19, ddr-1, deb-1, dep-1, dgn-1, dig-1, dlg-1, dma-1, dpy-2, dpy-22, dre-1, dyf-1,
dys-1, ebax-1, ebp-1, egl-15, egl-19, egl-30, egl-38, egl-46, ehn-3, emb-9, epg-5, epi-1, eps-8, exc-5, exc-7, F14B4.1, F26A10.2, F43B10.1, F47G4.4, F48F7.3, F54D1.6, fmi-1, frm-2, gap-2, gbf-1,
gck-4, gid-2, gon-1, grdn-1, grh-1, hbl-1, hch-1, hecd-1, him-4, hlb-1, hmr-1, hsp-3, ikb-1, jac-1, jbts-14, jmjd-3.1, K02G10.5, lam-1, lam-2, ldb-1, let-2, let-268, let-4, let-526, let-805,
lgc-27, lim-7, lin-17, lin-59, lpr-1, lpr-6, lrch-1, lrk-1, lrp-1, lrp-2, madd-2, magi-1, mig-10, mig-15, mig-6, mks-3, mrp-1, myo-3, myrf-2, nab-1, nid-1, nphp-1, nsy-1, nsy-4, osm-12,
par-1, pat-2, pat-3, pdi-2, peb-1, pezo-1, phy-2, plx-1, plx-2, ptp-3, ptr-1, ptr-4, ptrn-1, pxn-2, R09E10.5, rbc-1, rhgf-2, rpm-1, rrc-1, sax-3, sdc-3, sdpn-1, sec-16A.2, sel-2, set-16,
sfrp-1, sgn-1, shn-1, slo-1, slt-1, sma-1, sma-9, spc-1, spon-1, sqt-3, ssl-1, strm-1, sup-37, syd-2, syg-1, syg-2, sym-2, T04B8.5, T09F5.1, ten-1, tln-1, tnt-3, toca-1, tsp-14, ttx-1,
tub-2, twk-11, uggt-1, uig-1, unc-112, unc-115, unc-3, unc-33, unc-42, unc-44, unc-53, unc-68, unc-70, unc-73, unc-82, unc-83, vab-10, vab-19, vab-3, ver-3, Y105E8B.9, zag-1, ZC190.4, zfh-2, zoo-1

Gene list: gland morphogenesis (GO:0022612)
